microRNA set: Grk6
Species: Mus musculus
Database: miEAA, NPInter mature

microRNAs (9):
mmu-miR-326-3p, mmu-miR-330-3p, mmu-miR-34a-5p, mmu-miR-34b-3p, mmu-miR-34c-3p, mmu-miR-449a-5p, mmu-miR-449b, mmu-miR-449c-5p, mmu-miR-551b-3p
